Organism: Homo sapiens
Source: Enrichr library Rummagene transcription factors
Set type: gene sets mined from supplementary tables of open-access papers
Resource: https://rummagene.com/

Genes (1851):
PCDHA6, NCAPD2, HSD3B1, CIAO1, MRPL24, CLDN9, NABP2, PHYHD1, TCF21, GPATCH1, P3H4, EPHA3, WDR74, CNTN5, DKK2, DDX59, EPB41, ACSM3, RXRG, RAB24, VIP, REN, REEP6, CTDSP1, RHEB,
FAAP24, MT2A, YTHDF2, TXNRD1, KIF15, JAGN1, NKX2-5, E2F8, UNC5D, MRTO4, FBXW5, PTPN2, CASP6, ZNF628, WDR76, FUZ, CHCHD6, BRIP1, OIP5, SDF4, ACD, GLCE, NOP58, PRDM6, CYB5A,
KHSRP, PRDX4, PTBP1, ZNF582, NDNF, NKAIN3, DHDH, TYRP1, TCERG1, BCL7A, HMCN2, RPS6KB2, FANCL, POLR2L, RAMP1, FXYD7, TMEM235, ZNF595, EFNB2, RASSF7, CRYL1, RAI14, TRMT61A, CRYGC, BRCA1,
GNB1L, SLIT3, CDC73, H2AC20, TMEM80, SMARCA1, COL8A2, PLEKHJ1, RAB7B, C1GALT1, VRK1, AQP4, BRD3, SORBS3, IGF2, IGF1, EXOC3L4, YEATS4, SECISBP2, QRFPR, PSMC1, RNF207, DISP1, SULT1A1, MFAP4,
NNMT, HGS, SPNS1, ITGB8, LNPEP, PYCR3, H1-4, DNAJC9, CHD3, PCLO, PIMREG, REEP1, ZEB1, TAPBPL, SNAPC2, TMEM134, MAEA, ZNF641, CCDC138, SCAND1, NGLY1, LSM7, BUD31, TCEA1, GNGT1,
POLD1, CD209, CHST2, TOP1, CLPTM1, RAB33A, THY1, ARHGAP22, B3GNT8, CTSH, POLR1C, SMC4, TESK1, DGCR6, CIBAR1, BIN1, VMA22, GABPB2, SMNDC1, MAP2K2, ADAMTS6, LTBP4, AVPI1, TEK, ROR1,
NMNAT3, CD52, NCAPH, TIMCC, NTF4, DDX49, RAB11B, ENOX2, MVK, SLC22A17, RRP1, ARPC2, ISOC1, LMO1, SUPT16H, LMNB2, TMEM106C, PDIA6, ST6GALNAC3, HDDC3, GABRA2, ARL6IP6, PITX2, FOXO1, PTGIS,
PAQR6, COL14A1, KLK6, GBGT1, WIPF3, SYNPO2, DIO3, SF3A2, MVB12A, CHURC1, PLAGL1, ARHGEF3, POLE4, ALG1L2, FXYD5, SLC24A3, GOLGA1, ZNF90, CDC20, CDCA2, ATP2B1, CHRM3, AURKB, DBF4, FGF7,
MT-ATP8, WDR86, HSPBP1, PLXNA2, CDC34, LRRC75B, GPX4, TLE2, GATC, NEMP2, OBI1, FAM161A, DDIT4, ZNF728, PDZRN4, SLC25A4, INKA1, TMEM132C, GNAI1, CYP51A1, IMPDH1, BACH2, CDK2AP2, GINS2, U2AF1,
SLC25A48, RCOR3, KIF20A, CAPN1, SMAD9, GRIA4, TLE6, FHL3, GLRX, HOXB3, LRFN4, PDK4, TIMM50, PEPD, PLAC1, CHMP4C, SCO1, G0S2, PFDN1, SLC3A2, MEAF6, KIF21B, IFITM2, CCDC15, YWHAG,
TMEM177, WDR18, CPAP, EIF4B, NRXN1, ELF2, NR2F2, IGBP1C, COL24A1, SAFB, RNF125, PPFIA3, CEP170, DDX39A, PARM1, NSD1, FSBP, CCL7, RABL2A, PDSS1, AMHR2, ARAP2, CEP131, SIRAL2, RAB40B,
PCDHA8, PLVAP, CFAP44, BCKDHB, CCNO, ADAT3, ARHGAP20, PIBF1, RIMBP2, TRHDE, NKIRAS2, TRAF5, SLIT2, KCNMA1, HSPH1, ATF7IP, TALDO1, CAMLG, JOSD2, TUBGCP5, CD200, NUDT16, FGL2, ICA1L, ACADM,
ADRA2A, EXOSC2, HOXC8, IKBIP, MLLT6, STK33, KRT81, EFNB3, TRIM55, GJA4, HOMER2, LONRF2, SOCS7, CENPK, MZF1, TRABD2B, ENOX1, ABITRAM, STAT1, DHX9, RSRP1, ZNF469, YBEY, CDKN3, FYB2,
TMEM218, TIPRL, BBLN, CBX1, PIGBOS1, MRPS35, CCDC137, SLC7A6OS, VRK2, GATA6, ALX3, RNASEH2C, CD22, CYP2A13, ITPR1, UTP14A, SLC22A4, NDC80, IGFL3, BANF1, PPAN, H4C11, ISL1, CYBA, EIF5AL1,
WFDC10B, S1PR5, ACIN1, B4GALNT4, WARS2, NOC4L, MGAT5, SCTR, HNRNPA3, KIF11, METTL1, ASRGL1, CPLANE2, PICK1, ADCK5, TMEM151A, FRZB, PRMT1, PCSK4, CELA2B, ALOX5AP, THEM4, MED19, SCCPDH, H4C15,
EPS8, CANX, CLSPN, MRPS25, PTPMT1, PTK2B, FAM174A, CENPM, MXD3, SELENOH, TXLNA, DPP10, ADRM1, TAF1B, SH3BP5, PSMD8, NEXMIF, GUCA1ANB-GUCA1A, BICDL1, NEFH, IL1B, ARMCX6, GNB2, GEMIN8, NOP56,
DKC1, LIG1, PDK2, PIERCE2, TMEM200B, ZNF770, PGM5, TMEM98, CRIP2, PRKAR1B, CELA2A, SDAD1, CFAP68, HBB, ATP5F1D, DOK1, GABRG3, ELF3, GPR183, KCNH2, PPP2R5D, COQ4, SKA3, PLPP7, ELAVL3,
MCOLN2, FREM1, SCN7A, ADAMTS2, RARRES1, RPUSD3, DMC1, RGS2, FANCA, TP53BP1, BRME1, EIF2B1, COXFA4L2, PAK1IP1, TIMM10, CCDC171, KCND2, DYNC1LI1, TSPO, CDCA7L, MANF, UGT3A2, CDH7, UBE2S, PSMG1,
ACKR3, TMEM160, FLRT1, EMC6, HOXA13, MATCAP1, BEND5, R3HCC1, MCM10, ZNF668, NELFA, TFAP4, IGDCC3, BNC1, TSPAN3, CCDC57, PARG, GRHL2, FAM124A, RAMP2, AKAP8L, ROPN1L, DUSP15, LSAMP, SLC7A7,
CRABP1, GGT7, CLEC11A, CALCRL, GPR158, PCSK1N, COPB2, PHOSPHO2, EYA1, EPHX2, DLGAP5, IQCJ-SCHIP1, PIAS4, PMFBP1, TCTN1, NHERF1, ZNF768, H4C8, ISM1, IMP4, SNX5, FOXS1, H4C2, SULT1A3, UGT2B10,
MRPS9, TUBB6, H2AC25, HOXC4, CHRDL2, HSPD1, DYNC2I1, ARID3A, MYO3A, MERTK, CAMK2A, HOXC6, NME3, H4C5, FBXL15, FOSB, TNNT2, IGFN1, SUMO3, CRCP, PSMC3IP, DTYMK, PIGH, TBCB, ADAP1,
RAB40A, CRB3, FAM13A, CCT6A, GUCA1A, COMMD6, FAM161B, MDK, ARHGAP6, DHRS4L2, SLC39A4, APOBEC3H, PLPBP, TET1, SEC61B, WT1, PQBP1, MTOR, BATF3, RAD18, PCDHGB5, ST6GALNAC4, P2RY6, CDC45, B3GNT5,
TTC32, YIF1B, XRCC2, CFAP90, ZNF688, RUNX1T1, PPIC, GTSE1, MAPK15, WNT7B, ISL2, DNAJC2, PSAPL1, KIF18B, ALKBH2, CFAP210, TMEM223, SFTPD, TFAP2B, WDR24, NECAP1, MND1, PLP2, ANKRD39, SMCO3,
CEP57, AURKAIP1, CD46, JMJD8, ASGR1, ARG2, MRPL46, ATXN10, RNF180, GPATCH4, CNTRL, BMS1, PCDHAC2, RPP25L, HM13, TMEM9B, SRBD1, RFC1, NEFM, FOXA1, H4C4, DHX30, RASGRP1, RRBP1, CCDC184,
CSNK1G2, EXO1, NFIB, GSTM3, PTGFR, YIF1A, CCNA2, SMARCC2, MTERF1, CDC40, BLTP2, AGPAT3, GPBAR1, MZT2A, ALKBH8, AP1AR, RPF1, NCCRP1, AANAT, FAM3A, PLPP3, UGT2B11, WASF1, MLX, DENND1A,
STK32C, PPP1R15A, DGCR6L, SBSN, CEP112, CAAP1, PHLDB2, CEP295, DLGAP1, BEX3, ASIC3, OFD1, REM2, HLX, MED25, SST, FAM86B1, RAD51AP1, FSCN1, ELOA, U2SURP, ZDBF2, TEX264, PLSCR4, LRRN4,
ZHX1, NPNT, RBFA, LRRC2, SHISA3, MYL3, IFNGR2, ARF5, RNF208, PNMA3, CDCA4, DHRS4, NEK2, MACIR, DNAJB11, IFT38, PCDH10, NDUFAB1, BRCC3, RIMS2, DCXR, UCHL3, MAPKAPK3, ZNF718, MIB2,
GSTA2, TTLL7, ZFAND2B, COA8, FAIM2, KRT14, PTPN13, CAPZB, FLRT3, HBQ1, HPRT1, THYN1, MFSD1, SOX6, MALSU1, KIF18A, TXN2, BNC2, MTHFS, NPR1, OPLAH, MOSPD3, QDPR, DNAJC4, NEK5,
CRACR2B, PDPK2P, NR3C1, GPC6, ROGDI, CTXN1, PRADC1, LPO, DNAAF6, SEC13, TPX2, MRPS11, MRPL54, LAMA3, CENPU, COMMD1, PLEKHA4, SMC5, LRAT, TSLIG3B, THOP1, ITPKA, RBP4, DUSP9, IL6R,
QTRT1, GSTA1, UGT2B7, RAC2, IFT27, CNTFR, POU3F2, USP16, UBE2C, ADAMTS9, TBCE, ACSM1, PDPN, SEMA3D, GUK1, YWHAB, PLPP5, SAMD15, SINHCAF, XPO1, HPSE2, HOXC9, PIERCE1, RLF, CD99,
NDUFS3, INHBB, HS6ST2, LIFR, AFAP1L2, STARD10, MRPL3, HMGB2, PCDHA10, CFAP298, TMEM255B, PDPK1, PDCD5, RBM28, MRPL4, TSEN15, ITPR2, ENTPD3, PYCARD, PKN1, PRSS48, TSPAN15, MRPL11, XRCC4, AQP3,
ARL4A, GALK1, LSR, PIM3, HBD, LRRC38, TEDC2, SPCS2, METTL24, CSNK1D, RARA, MRPS18A, RADIL, GPC5, THBD, TPM3, SP140, ARHGEF39, SNCA, RABL2B, ZNF771, NOC3L, PLCB1, TMEM141, RSPO4,
GHR, ISCA2, PEX11G, SENP1, FYRD1, PIEZO1, MTHFD2L, CD320, NAE1, CYB5R3, PCNT, ATAD2, MOB1A, PTPN1, SNRPD1, HTATSF1, CENPP, NEIL3, GABRB2, ZSCAN12, OSR1, HOXB13, DNAJC22, C1R, CYP2A6,
FKBP14, H4C3, CHRM2, GRID1, ZNF716, PIK3R1, MAN1A1, DDX54, NDUFB10, ADAMTS20, NDUFA10, APBA3, BPHL, PSMD7, HOXA6, LRRC23, SLC38A5, ZNF117, CYP2A7, POLD2, YDJC, IQCK, STAP2, PTPRT, DPP9,
HIRIP3, HSD17B14, STAG2, PIP5KL1, RANBP2, RPUSD2, ZFYVE21, H4C9, KCTD8, DTX2, RAB42, SYCE2, HSDL2, GUCY1B1, NR2C2AP, ELOVL2, TENT5C, CBX8, HSD17B6, SLC47A2, JUN, BDKRB2, H4C14, HIVEP1, ILRUN,
ARPC5L, DCTN2, TMEM126A, AKR1B10, NUDT22, PDLIM7, GBP2, EEPD1, MRPL57, MYL7, H4C12, XPC, TIRAP, CDC25A, NDUFB6, PLA2G12A, HNRNPA1L2, ANP32B, TPH1, SERINC5, CNTN6, PRKDC, CDKN1C, BUB1B, NR0B1,
FIGNL1, APOA1, CPED1, NSUN5P2, LRFN5, ITM2A, ATP5PF, PCDH17, BCO2, AHNAK, SPA17, FAM13C, SLC75A1, HNRNPA1L3, CEP290, PENK, ALK, THSD7A, NCOA4, RASL11A, ARRDC1, SLC5A9, CENPF, BLK, SQLE,
TTYH2, ADAMTS1, CDC27, SWI5, NOP14, SSX2IP, UQCRC1, CTDSPL2, ZFHX4, HAGHL, HGF, GALNT9, RNFT2, RSPO2, CDT1, COMMD3, RBSN, PPAN-P2RY11, HOXA7, GUCY1A1, VGLL4, TMSB15A, ETAA1, CYSLTR2, CSNK1A1,
STRIP2, UGT2B4, HOXC5, UBE2I, DPM1, CORO1B, CLDND2, SETMAR, PNPT1, WDR31, TMEM176A, TBX20, CCND1, TOP3B, MAN1A2, ARID4B, PHF19, EMP3, TBCC, RPS23, PNMA8A, MACROH2A1, CXCR2, ZNF284, BMP5,
HOXB4, ACACA, ERLIN2, YJU2, MRPL9, FBXW9, CLPP, MTIF2, UGT2B17, HOXA4, FGF11, RPL36, ARID5A, TSHZ2, BIK, PIH1D2, RAB40AL, TBX3, TRMT13, FILIP1, ZNF221, DEPTOR, RABEP2, DNPH1, TPD52L1,
TMCC3, STOML2, TBL3, DPP7, RNPS1, KLHL27, SYNE2, GNG5B, TWIST2, CNPY3, MFF, KIF4B, CRTAC1, RHBDD3, HDAC5, POLR1H, TMEM184A, HOMER3, PBDC1, MTFP1, UTP20, GTPBP4, KANK4, POLR3B, APOBEC3F,
NDUFAF3, LRRTM1, MRPS15, CHST12, PYM1, NUBP2, MAG, WASHC2C, EEF1A2, CACYBP, SPON2, CARNS1, TMEM234, UBA7, GALNT12, TK1, CCND2, GSTA3, MAGIX, WBP11, F12, ATP7B, CDCA3, NT5C3A, FMO1,
RGS4, LIM2, NOB1, CKAP2L, MAP3K14, LUM, HSD11B2, SAPCD2, GAS1, PTN, ADGRA2, BRAT1, USP51, UTP14C, OSTC, CRYBG3, HECTD1, HSD17B7, CD82, KCNJ8, ANXA8L1, RAB3C, DRC8, MED30, MAP7D2,
XYLB, KCNS3, APOBEC3B, MBLAC2, OGFRL1, AMACR, LAMTOR1, MCM6, LDOC1, NIFK, CENPV, ZDHHC11, SGF29, IFT22, LRCH2, GZF1, TEX2, GCNT1, CDK5RAP2, SMC6, ARSI, ERCC5, AKR1B15, UBE2T, TMEM191C,
ACAD8, DYNC2I2, ZNF512B, FAF2, FCRLB, IGFLR1, FNDC5, GLYCTK, STRA6, GIMAP7, ZCCHC3, NDUFS6, ROM1, EIF4EBP1, SPEN, BCLAF1, PYCR1, BIRC7, UPK3B, DGKG, GALNT13, ZFTRAF1, RAB38, PCDH7, CALR,
CEP128, GBP1, SHLD1, SLC16A13, BOLA1, CNTNAP4, COL6A6, GATD3, SPPL2B, ANKS3, KHDRBS2, MAGEH1, GBP3, CCDC18, USP30, MAMSTR, TUBB2B, MBNL3, LINGO1, RPL14, MAB21L2, SMIM11, FLYWCH2, ERBB4, CDH11,
GADD45G, BST2, SPINT2, BCL11A, IL33R, MED16, EIF5A, PSMA7, KCNE3, EMG1, SF1, CCNL1, NPDC1, GAL, JAM2, ZFR, MTFMT, LAMA5, PCP4, RFC4, GATA5, LACTB2, RSL1D1, OSBP2, CCDC12,
PCBD2, ZNF490, MYL4, HOXA9, KDM6B, NIP7, RIBC2, GCAT, ZNF236, CFAP46, TBC1D16, PLAC9, KIF4A, GFRA2, PHGDH, SYNCRIP, B9D2, KCNAB3, BANP, TMEM258, LAMC3, IQCE, TMED1, DZIP1L, LIN7B,
CEBPD, HMGN2, PKIG, MT1X, CAMKMT, SGO1, IL1R1, CCDC121, RHBDD2, IRAK1, HOXB5, TMEM88, SORBS1, RAB37, TMEM147, EDN3, PPIB, VTN, EMD, LAMA2, RABEPK, REXO1, LINS1, OXR1, PXK,
SBF1, KCNN2, ACTBL2, SVIP, BDKRB1, SFI1, ANGPTL1, ZNF326, MBP, PPA1, GABRB1, TLN2, ECI2, DSC3, ACBD6, PRSS16, MRPL40, GARNL3, DLK2, EHBP1, VSIR, CENPE, ACADS, RPS19BP1, MRPL12,
KCNJ3, IGFL4, MCOLN3, CALB2, HNRNPDL, ERP27, BRSK2, SCUBE1, FANCC, SRRT, RTL8B, FGFR2, NFKBID, PPP1CA, ZGPAT, BCL3, PHB2, ZNF503, COQ6, FGF10, ACTB, SCRIB, SOX8, EGFL7, PHRF1,
NDRG2, SMIM10L1, GNG5, TMEM161A, PDZRN3, FGD3, SLC7A4, SPSB2, CDK4, CCDC194, CALM1, TMEM70, CCDC91, FUCA1, IL18R1, COQ9, GYPC, SAFB2, SNX8, KCTD16, SYT10, SPACA3, ERICH5, NSG1, SMOC2,
ANK3, PRKCZ, GLRX2, INTS1, LRFN3, ADRB3, MRPL19, EMP2, NUCLEOLIN, PIN1, HPCAL4, PPCS, HSF2BP, KCNK1, SNRPF, TMEM37, ZRANB2, CASC3, SMC2, YJEFN3, SOX15, TSPAN18, ARFIP2, S1PR1, KDR,
MIS18A, MRPS2, CD83, PPP1R9A, TNNI1, GZMH, INMT, SIVA1, ANKRD35, PTPN12, HNRNPA1, ACOX3, MRPL34, ZNF708, RBFOX1, ZFR2, SLC52A2, CLASRP, CBX4, DIS3L, HNRNPA0, RHOD, PKMYT1, NASP, MRPL1,
EXTL2, RHPN1, TMEM167B, GZMB, PTPRK, STAR, HILPDA, GTPBP8, PRELID2, DHRS3, ATG101, STXBP6, PABPC4L, RSPO3, ZNF23, SPATA1, LRFN1, PANX2, PABIR1, SLC39A6, UFL1, USP27X, SMTNL2, CDCA8, MAGOH,
NDUFV2, CLINT1, B9D1, TECRL, EPHA6, PCDHA13, MTG1, TM9SF1, TRMO, FIBIN, IGFL2, TPPP2, EZR, NUBP1, DNM1, NANS, SPHK2, EN1, CA11, AP3S1, ALG3, APOBEC3D, FMOD, MACROD1, COL23A1,
H4C13, PDCD6, SNRNP70, DCPS, HERPUD1, MCM2, ARHGAP28, MAD1L1, TNFRSF25, ASB1, RNF112, KIF27, HDGFL2, LYAR, ATP2A3, RALA, SNAP29, ZNF287, IRAK1BP1, RGS19, UGT2B15, ZNRD2, SMCHD1, STAG1, HOXA10,
LMOD1, PET117, SLC16A9, GCK, TMEM128, ZNF428, SP140L, PTGR3, GTF2A1, RER1, HNRNPR, ADAMTSL5, SLC39A2, EIF3I, GAS6, DNTTIP1, BLVRB, HSPE1, MTRFR, AGBL4, ACP1, CHI3L1, FBXO5, NME6, PROK1,
CISH, HNRNPAB, CLMN, CPZ, SMPDL3B, ASPNAT, MORN1, YTHDC1, DUT, SIPA1L1, CHRNA3, SCAF1, NEURL2, RTL8A, LURAP1L, SURF2, PARPBP, YJU2B, RRP9, BID, CATSPER4, PLD3, SPTY2D1, ANAPC2, FAHD1,
NIPSNAP1, GGACT, THAP7, CDHR4, TNNT1, SCX, RPP25, ALKBH7, SLC47A1, PDE6D, AQP1, SERPINE3, WASHC2A, TBX5, OST4, MYH3, ABO, DCN, LRRC4C, ZNF726, FLT3LG, ECHS1, PLPP2, CNOT12, KIF23,
HAUS4, PPP4C, TONSL, VCAN, SPTBN1, ACP3, IFT57, CNTLN, TMEM215, GNB4, SUMF1, TSHZ1, DAPK3, GSTA5, GGH, TOE1, YARS2, TGFBR3, NOLC1, LIMD2, ALOXE3, TSPAN7, HNRNPM, HOXD10, EGFL6,
CASP8AP2, CABIN1, ETV2, SMIM1, ASB8, PLTP, AGTR2, SNCAIP, RPS6KA5, KRCC1, ARHGAP5, GRWD1, NFKBIZ, C1QTNF2, QTRT2, ATG4B, RUVBL2, GLTP, TSC1, NXPH2, SLC18A3, RBP1, PPP1R17, GTPBP6, AREG,
H1-10, IGBP1, CRB2, PRKRA, TNNI3, ZNF322, FLT4, RBBP8, DHRS7, CILP, MCTP2, PCLAF, LRSAM1, CTU2, RNASEH2B, MRPL58, SLC52A1, RTL1, ZNF629, NSUN5, GDF6, BAIAP2, KAT6A, NCAM1, CFAP221,
CCDC8, MEIS2, HSPA9, ALDH3A2, ALOX15, ERCC6L2, CLPX, MRPL16, TRIM63, PTMA, RPL3L, SSTR3, IRX1, LTN1, DNMT1, POP1, PRICKLE1, ZDHHC11B, DRD2, ITGA6, IFITM3, ALG1, HOXB6, INPP5J, CCDC97,
MPPED2, SNRPA, RAD50, NCAPG, MT-ND5, SDR39U1, CYB5R2, PHF5A, AARD, MTPN, L3MBTL3, WFDC3, VDAC1, CPB1, ASPM, HOXB2, FKBP1A, PTHLH, PTPRH, MYH10, HOXD11, GAP43, CNKSR3, SLC22A2, MME,
PRSS35, ABAT, COL15A1, EPB41L3, SFSWAP, RPP40, CILK1, MATN2, COBLL1, TMEM191B, AHI1, GDF7, MS4A15, ASPHD1, ATP13A2, LRRC14, WNT2, DHRS4L1, CSF3R, PON2, HOXD9, LBH, TMEM176B, FGF18, HNRNPU,
HOXB8, LRRC45, DLK1, LTBP3, SORD, POPDC2, FGF9, ZCCHC10, CNTN4, LRRIQ1, ADAMTS14, H4C6, HSD3B2, WFDC10A, APOOL, AMN1, CLN6, GINS4, ABHD14A, TRIT1, POLR1E, FKBP1C, PITX1, OR51E1, DAND5,
STXBP4, MPDZ, PEBP1, FSTL3, RPL19, SULT1E1, NAXE, MPG, IKZF4, H4C1, TGFB1I1, AKAP8, MYBPH, PYGM, BAZ1B, NFXL1, RFC2, DCUN1D5, CATSPER3, JRKL, ZFPM2, PID1, STX18, ANXA8, RUFY1,
CSK, RTN3, SHOX2, KLHDC7B, BBS7, PRIM1, FAM50A, RTL8C, MZT2B, TLCD4, FOXM1, PRC1, SSRP1, PRR5, SPON1, IMP3, TUFM, APOA2, HMGB1, EEF2KMT, EPHB2, CALCA, SCAF8, PSMB10, CPA1,
SLC22A3, RTN4R, GFPT2, MVD, SLC25A39, ATG2A, BOLA3, TBX4, HS3ST1, APOBEC3G, RNF126, IL17B, LRRCC1, TBC1D4, SH2D4A, CHGB, HOOK1, COL3A1, DNAAF2, EGFLAM, SIRT6, RIMS1, PLSCR5, BRCA2, FIP1L1,
HEATR6, MRPL37, JAK1, CFI, THOC6, COQ7, ARHGAP24, NOL8, LRRC4B, CARD19, ABCA7, NOD1, CIDEA, MAD2L2, DGKZ, SLC61A1, PRCD, SLC24A1, USP10, MIA3, CYBC1, ZMIZ1, KNL1, DPP4, SHCBP1,
ADAMTS18, NQO2, H4C16, ZNF205, SERPINF1, CRISPLD2, POLD3, CSRP2, GCG, ESCO2, MIS18BP1, HOXB1, WFDC13, SNX4, CIP2A, TNFRSF9, UNKL, IFT81, RRS1, CUL1, IL6ST, POP7, ASF1B, KIDINS220, COA7,
SULT1A4, NPM3, BCCIP, PJA2, ZSWIM9, TOR1A, MATN1, EHMT1, ZNF732, GDNF, ASPSCR1, TAFA3, MYRF, NDUFS7, CPS1, UGT3A1, TNFRSF13C, SULT1A2, CMIP, NFKBIB, PAK4, HOXC10, GASK1A, WHR1, SGTB,
FAM86B2, HPSE, MACROD2, PLD5, ADAMTSL3, CCDC33, TMPRSS11B, RIPOR3, RPL17, VTI1B, SPOP, ALKBH4, UGT2B28, ZFPL1, GATD1, SHKBP1, SYT4, LARGE2, HOXA3, AJM1, TAC3, TIMM44, GADD45B, BST1, RELN,
HOXB7

Gene set: PMC9859043-elife-78421-supp9.xlsx-LHX8 P-Gene Symbol LHX8
Study: PMC9859043
